GO0044444 cytoplasmic part
Homo sapiens, miEAA, miRWalk GO mature

microRNAs (58):
hsa-miR-760, hsa-miR-186-5p, hsa-miR-505-3p, hsa-miR-615-3p, hsa-miR-378a-5p, hsa-miR-181a-5p, hsa-miR-15a-5p, hsa-miR-200b-3p, hsa-miR-320a-3p, hsa-miR-23b-3p, hsa-let-7b-5p, hsa-miR-183-5p, hsa-miR-9-5p, hsa-miR-196a-5p, hsa-miR-25-3p, hsa-miR-19a-3p, hsa-miR-100-5p, hsa-miR-155-5p, hsa-miR-196b-5p, hsa-miR-484, hsa-miR-1-3p, hsa-miR-16-5p, hsa-miR-18a-3p, hsa-miR-193b-3p, hsa-miR-744-5p,
hsa-miR-141-3p, hsa-miR-550a-5p, hsa-let-7e-5p, hsa-miR-375-3p, hsa-miR-200a-3p, hsa-miR-26a-5p, hsa-let-7c-5p, hsa-miR-378a-3p, hsa-miR-92b-3p, hsa-miR-320c, hsa-miR-185-5p, hsa-miR-28-3p, hsa-miR-24-3p, hsa-miR-92a-3p, hsa-miR-335-5p, hsa-miR-708-5p, hsa-let-7a-5p, hsa-miR-10a-5p, hsa-miR-769-5p, hsa-miR-361-5p, hsa-miR-93-3p, hsa-miR-99b-3p, hsa-miR-200c-3p, hsa-miR-429, hsa-miR-221-3p,
hsa-miR-1301-3p, hsa-miR-26b-5p, hsa-miR-124-3p, hsa-miR-149-5p, hsa-miR-296-3p, hsa-miR-766-3p, hsa-miR-423-5p, hsa-miR-146b-5p
